Organism: Xenopus laevis
Source: Gene Ontology annotations
Aspect: biological process
Evidence codes: ISS sequence or structural similarity

Genes annotated directly (3):
- zranb1.S (zinc finger RANBP2-type containing 1 S homeolog): acts upstream of or within, ISS
- yod1.L (YOD1 deubiquitinase L homeolog): acts upstream of or within, ISS
- zranb1.L (zinc finger RANBP2-type containing 1 L homeolog): acts upstream of or within, ISS

GO term: protein K29-linked deubiquitination
A protein deubiquitination process in which a K29-linked ubiquitin chain, i.e. a polymer of ubiquitin formed by linkages between lysine residues at position 29 of the ubiquitin monomers, is removed from a protein.
Identifier: GO:0035523
Synonyms: protein K29-linked deubiquitinylation; protein K29-linked deubiquitylation
Parent terms: is a protein deubiquitination
